Organism: Mus musculus
Source: CellMarker 2.0
Tissue: Breast
Condition: normal

Marker genes (3):
- Cd24a (CD24a antigen): experiment (PMID 35410320)
- Itga6 (integrin alpha 6): experiment (PMID 35410320)
- Itgb1 (integrin beta 1 (fibronectin receptor beta)): reported as CD29; experiment (PMID 35410320)

Cell type: Stem cell, Breast
Cell Ontology: CL:0000034
Papers: Evolution of gene expression signature in mammary gland stem cells from neonatal to old mice. Cell death & disease 2022 (PMID 35410320)
